Organism: Homo sapiens
Source: Enrichr library ARCHS4 Tissues
Set type: genes most highly and specifically expressed in a cell line or tissue across uniformly processed public RNA-seq samples
Resource: http://amp.pharm.mssm.edu/archs4

Genes (2314):
SPOCK1 ACSBG2 DOK5 NUTM2F AURKAP1 FLNA RUMY1 EPHA6 OLFM3 EPHB3 JAM3 ULBP3 EPX FAT1 ANGPTL1 OR10AE1P LRRN2 SOX2 FAM91A3P PLA2G3 DRD1 VPS37D CHADL FASN ATP1A2
RTP3 DUX4L51 PDZD4 STAC RPS4XP10 TPT1P13 ANKRD61 LCA5 DLX5 SCRN1 SOX6 CYSRT1 CMTM5 RFX4 ZBTB45P1 NPY SLC38A3 VANGL2 SPATA12 CYP4F24P NLGN3 CTAGE9 SLCO4A1 C7orf57 UBE2C
CHRNB2 PTN TMEM196 SCOCP1 ABCG8 TMEM151B AMPH LRP2 GJC2 BIVM-ERCC5 MEIG1 CNIH3 MELK MYBPC2 CRYBA4 SPSB4 HMGN2P38 CKB DBN1 ALPK2 RPSAP41 PLEKHA7 KRT18P65 ROBO1 TEX21P
BACE2 CBX2 HMGN2P34 POU3F2 RNF182 ELMOD1 LHFPL1 CICP14 BOC TRO SPP1 CCNB3 TMEM201 CIAPIN1P ZNF663P FKBP10 PIANP HES4 KCNJ10 TMT1B CAMSAP3 CACNG5 CPLX2 UNC5C NECTIN3
VLDLR RGS7BP OLIG2 COL20A1 ETV1 ACP4 GOLGA6A HCG22 BSNDP2 PRB1 RAPGEF4 ALK TTK NNAT EGFR GRIA1 GGT7 VN1R107P KIF20A HOXD3 APBA2 HSPE1P26 HOXB7 MTND4P9 TUBA3D
STON1-GTF2A1L GDAP1L1 BMP1 TMEM132C CRB2 FEM1AP4 SIX6 TCP10L ADAMTS14 MDGA2 RHPN2 ACOT12 MUC5AC BAMBI KCNC1 OACYLP PLXNB3 CASK GAPDHP22 KCNIP4 CCDC89 MTCYBP14 ARHGEF25 FSCN1 CLDN2
TMPRSS5 NEU4 KLHL29 GNRHR LOXL2 FAM222A LRP8 IGFBP5 TLCD4-RWDD3 SERPINE1 LRRN1 DACH2 CTAGE12P KCNMB3P1 TSHR STXBP5L FRAS1 PPFIA4 IFNL4 GOLGA2P7 ADGRB3 RGS8 HMGN1P15 ALDH4A1 CA15P2
C3CER1 LMNB1 A2M IQGAP3 MLC1 RPL31P61 SLC8A3 KIF5A LRRC20 PAQR4 TAGLN KCNF1 PMP22 SLIT3 MED28P7 CSDC2 MYBPH TUBB4BP2 PLK2 ANKRD6 HNRNPCP2 DRP2 THEM5 KIF2C SLC35F1
NPAS1 FGFRL1 NUF2 OR2B6 CARD10 TEX26 CBX3P1 LRATD2 NUP210L RAMP1 OR13E1P NUTM2E CELF3 TNNI3K EIF4BP6 TRAPPC13P1 PDE10A MGAT5B DPY19L2P4 PKDREJ FAUP2 ACTG2 RPL23AP21 SMIM13 PLCH1
ZNF711 LAMB2 NR0B1 TSPAN18 BMS1P10 UBE2F-SCLY KLHL25 VN1R20P TMPRSS7 PKMP3 OR2C3 PCDHB15 ZNF512B LHCGR BAIAP2 ADAM12 PHF2P2 DIRAS3 EYA4 RASD1 SIAH3 NTN1 ELOA3P MSI1 RUMY3
RRAD COL12A1 SLC22A13 FANCB EGLN1P1 FMN2 LRRC4C OSR1 SHC3 OR1F1 SRP68P3 OCSTAMP TNC DTL SUSD4 TMEM179 GMNC SYT3 CCDC188 TEKT3 ARHGAP39 SYBU SYNC S100A2 PRSS23
XPR1 CHST10 PNOC GRIN2D EN1 KRT8P37 CTAGE11P HAND2 CDH20 CDH2 PROS1 PTPRS PFN2 NCS1 ZNF367 MYL9 ZNF723 XBP1P1 CDCA2 CSNK1A1P1 PROM1 PTPRU AIF1L ELAPOR2 SPRY4
CACNG7 DAG1 CFAP43 TMPRSS11A P3H2 LYPD6 TMEM255A ACTBL2 NAP1L3 TMEFF2 SNAP91 PKNOX2 IGSF11 LCNL1 SCRT1 GOLGA6L3P SPINK5 ERLEC1P1 PMP2 GPAA1P1 EFHD1 BRSK2 GDF1 AMH EGF
POC1A OR6L2P NXF5 TCERG1L PEA15 GALNT13 SLC9A3P2 SNX18P12 RSPH4A CCN2 KIF7 PRTFDC1 PKN3 LAMP5 SPATA3 DCST1 PTPN21 GRIA4 CTAGE15 PSRC1 ASIC1 PRMT1P1 C1QTNF5 ARHGAP11A LGR5
FZD9 CRYZP1 TMEM190 NACC2 SLITRK6 CBX3P4 HAS2 RASSF10 CPSF1P1 TOX3 B3GALT2 CORT PAK5 TRAM1L1 COL9A1 RPL21P32 WDR87 MAPK4 SNRPEP4 STMN4 CAMKV JAG1 SLC27A6 IFI27 RGS6
RCOR2 TFPI2 CFAP100 PTHLH VSTM2B ITGA3 ZSWIM2 VIM MATN3 COL1A1 SLIT1 RPS15AP36 TTYH1 FGF2 PTMS PCDHB5 ARHGAP19-SLIT1 TAS2R20 MARCKSL1P1 IGFBP3 ARPP21 CHPF ADAM21 TMTC2 LINGO1
DSCC1 PTCHD4 FNDC5 PCDHA2 SMIM45 CDK5R1 KIF5C MEX3B EVA1A BEX1 GAREM2 IGFBPL1 NXPH1 IRS4 ADAMTS15 CNKSR2 KRT16 CLDN20 METTL24 CDH24 CRISPLD1 LUZP6 ERVV-1 SEPTIN14P8 CENPA
GPR119 TOX2 MEGF11 TLE6 MN1 CDK5R2 ULK4P3 KIF4A SLC22A7 LRRC4B GPR149 SOX30 ITGA7 NUDT10 ADAM22 TMEM278 FBXO10 SHC2 TMEM100 SLC2A12 SCN1A RGMA CRYBB1 HEY2 KCNH2
BRMS1L CUL1P1 TRIM6-TRIM34 C1QTNF9B RAB28P5 PTCHD1 OMG TNR GJB2 LIF KRT3 PCDHA11 CNTNAP3P1 EIF3EP1 ASCL5 TUBB2B XKR7 CA8 FOXD1 ANKRD53 NXN PHYHIPL NXPH2 LRRCC1 GHRH
LRRC15 DNALI1 CACNA1E FAM181B GARIN1B PCDHB14 SHISA4 TRPC3 CELSR2 GOLGA8K FBXL7 NRCAM ALX3 PDE3A ACAP3 CNN1 LRP4 ASAP3 LRRC24 COX6CP10 SLC8A2 GFRA1 ANOS1 PPARGC1A CPLX1
CIMAP1D VCAM1 PRKD1 WNT8B CCNB2 KRT80 CACNA1H SLC5A4 VN1R108P KCNQ2 HES5 ANP32D MEX3A RAP1GAP GLIS3 GDF10 SOX3 ZSCAN1 PLEKHG4B RGPD2 ZNF705A ZNRF2P2 TMEM59L ASTN1 TUB
CDC20 PCDHAC1 OLFML2A BSN SRP68P2 COL11A2 USP32P3 SPARC CXXC4 ZNF732 SMIM17 PGAM1P7 COL4A2 INHBB LGR4 IRX3 MEIS3P1 PIGY OXCT2 HR ENTPD2 NKAIN1 TGFB3 LRRC17 PCDHGB9P
MAGEA12 CENPE GPR39 NEK2P4 GAP43 MMP2 TRIB2 SPRY2 TTYH3 RTL8B LONRF2 SYT6 ARVCF RAB40AL LRRN3 GRIK3 KIF1A PCDH15 NIPAL4 PRSS35 TMCC2 TPM1 ZNF137P PHF21B PRB3
HAPLN2 DLGAP5 CTAGE14P PTPRT GCSHP5 CYCSP10 CFAP77 PRICKLE2 PRH2 RAB6B RAB3C TIMP4 CHL1 PDGFRA SLC22A17 COCH C1GALT1P1 BMP7 ABCA3 ANGPTL2 FGD1 PHACTR2P1 CARMIL3 FAM27B CHCHD4P3
FOXM1 DCC ENHO CHRM3 SCARF2 LRRC53 HIPK4 ANKFN1 RTL9 AK3P3 MYH4 LRCH2 FOXS1 CLEC2A DSCAM IGF2BP1 ADAMTSL1 PLA2G12AP1 DKKL1 PCDHB6 CNTN6 EIF4A1P1 TMEM183AP1 SPATA18 DACT2
CD99L2 RBMXL3 ZNF833P ARSJ ANO1 BRINP1 KIAA1549L MYLK2 SEPHS1P6 ESPNP LY6H PPP1R26 SGCZ OR52B6 ST6GALNAC5 DCLK2 KIRREL1 SHROOM3 BRINP3 NACAD MYO16 SERPINA12 HTR1D NALF2 ENO4
SDR42E2 PCSK1N EIF4EBP1P1 PABPC5 GBX2 GRHL3 SNX18P9 NAALAD2 IRX1 BASP1P1 GALP NANOS3 FEZ1 TCEAL7 RPL23AP25 SEMA6C NKX6-1 CLDN1 CCNB2P1 ATP6V1B1 FSD1 BBOX1 GSTM3P1 MCAM HEG1
PSD2 DPF1 ZBBX ZNF887P ALDH3B2 RNF224 BAALC PTPRQ TMEM198 SEPTIN3 CICP3 ADAM21P1 CKAP2L FLRT3 SCARA3 PXDC1 TRIO OTP FBN2 WFIKKN1 NRBF2P5 PDE6C C1QL4 LRIG3 MXRA5
PCGF2 PDLIM7 GABRQ SGCA NDUFB8P2 CASKIN2 RPL11P5 HDGFP1 DISP3 TUBB4A NDP SH2D7 CES1P2 GCNT2P1 GPR17 EBF3 TM4SF1 NOTUM HMGA1P2 TOM1L2 EFEMP2 NUAK1 DLGAP3 KRT75 PCDHA8
FJX1 GJB1 FXYD7 OR6R2P DRC10 PCDHA12 POLA1 NKX3-2 FAM201B CCNA2 GBA1LP NUP210P3 EPHB2 PCSK1 KIF26B TOP2A ADGRG1 THA1P MEIS3P2 IL37 TP53TG5 LAYN NUTM2D PAK3 PCP4
LRRK2 PTX3 RTKN SLC1A1 DNAJB5 IGDCC4 HOXD8 UBD ADGRB2 BUB1B EPDR1 FAM169A CSPG5 CSMD1 CEACAMP5 DTX3 IGFBP7 MFAP3L FOXG1 ZNF705EP RPS3P2 EPHB1 PIRT GRIN2B GLI2
RSPH6A OLFML2B CCNP GPSM2 ACTA2 RAET1L KIF15 DSCAML1 LOC102723475 RSPO4 ATP13A5 USP17L1 SOX5 CHST3 TMOD1 ZNF618 NOX1 CACHD1 RECQL4 AACSP1 TMEFF1 RAB31 BRINP2 COL4A6 RIBC2
KHDC3L FAM90A20 PAQR6 MMP16 CDCA5 ZNF300 POTEE MIOXP1 COL21A1 PKD1P1 DGKI HTRA1 GNAI2P1 LRP3 SACS GOLGA6L10 DOC2GP NOVA2 AHRR CYP4F25P FABP7 BTBD8 COBL BRI3P1 SMOC2
STK32B MMD2 NGFR POLR2KP1 CRYBB2 GLI1 ABCA1 CP RCAN1 THY1 CSPG4P5 NXPH3 DMBT1 PCDHB8 RHOQP1 ANKRD13B FTLP14 INS-IGF2 FERMT2 S100A7A PCDH8 CTXN1 LIPG SYT4 PLXNA1
NTRK2 CADM4 PSMB3P2 EYA2 LRRC10B PODXL IMPG1 GFPT2 MARCKSL1 HRCT1 HOXB6 CHRDL1 BOK SDK1 CDO1 DIRAS2 OR52H1 PCDHGC4 CLIP3 LRRTM2 NFIX LIX1 MYRFL TCEAL5 MAGEB17
LRRC73 HGFAC FOXN4 FAM90A2P TRIM26BP NFASC CACNG1 CADM3 FOXB1 LY6G6C NHS PCDHB12 HMSD SLCO2A1 FAM90A25P BUD13P1 MINAR1 TMEM121B CBARP TSSK3 DNER ATP1A3 NOS1AP FBP2 SYT11
PXDNL IRX2 KCTD17 NT5CP1 SUMO2P20 TEK SBK2 MCHR1 ALMS1P1 CSAG2 KIFC1 FLG HRH3 GRIK2 CUEDC1 SLC25A1P5 PCDHGA10 FRMD6 TMEM121 HOXD4 OR7E117P DNM3 MTCL1 TBC1D16 MKRN3
GPR62 SYNM MAP2 MYCL CCL2 ADAM1A HNRNPLP2 TPX2 PIK3R3 NIFKP6 SENP3-EIF4A1 PCYT1B GGTA2P PPM1E NRG2 SMOC1 SCNN1B FBXL16 NRXN2 PHLPP1 NGEF TRIM74 VAX2 CCDC33 ANKRD1
LMCD1 DCLK1 LOXL3 SH2D4B PLPPR1 SHD LMTK3 RIPPLY2 BAHCC1 PCDH17 GPC3 RPL21P119 CNR1 FAR2P1 ZIC3 PFN1P6 SP9 GLRA4 PNMA6B SLC25A36P1 RNF144A SPTBN2 CFAP126 GLIS2 GRIK5
DCAF4L2 NTM FTH1P24 NPAS3 GPC6 PHC1P1 CENPVL3 PCDHB16 LRRC55 ADRA2C GCK BMS1P13 DUSP8P5 S100B C1QL1 CT55 PDPN BEND5 FAR2P4 CLEC18C MLN IPO8P1 FSBP SEMA3F ADCYAP1R1
DLGAP1 ODAD3 TRPC4 CTNND2 CBX8 DEFB109D ARSL SDC3 EPB41L5 ABCG4 ADAM23 DLL1 HFM1 ELFN2 IFI44 PIPOX AGPAT4 NPR2 ATP13A4 TGFB2 C1QTNF8 PRR5L PLAAT1 TRPC5 SORBS2
GGN LGI3 IGKV3OR2-268 FOXD4L4 MEIOB SALL1 EDA2R CPXM1 SERTM2 PPP1R8P1 CXCL10 EQTN SMS NETO1 GDPD2 KREMEN2 CYP2A7 SH2B2 CCDC3 MAPRE3 SULF2 FSTL1 NT5DC2 TRIM43CP WNT7A
GABRR2 TMEM178A TRIM9 ZNF469 MAPK8IP1 H1-9P MSANTD3-TMEFF1 EPHA2 ATP1B2 HNRNPA1P16 TMED7-TICAM2 CFAP184 H2BW2 APLN SAXO1 BUB1 VAV2 ABAT ELOA3DP SNX25P1 FOXC2 DMRT2 LYARP1 LCT GPM6A
PROX1 VTCN1 USH1G MMP10 HOXA1 TAS2R6P SAPCD2 NAT14 RHBDF1 ARHGAP29 DEFB108B TRIL SYTL5 SOX10 DENND2A ERAS ADAMTS10 TAS2R5 CD276 RACGAP1 ZEB2P1 BTF3P6 ANKRD20A4P ARK2C SMIM10L2A
OR9A2 DHRS7C HLA-T ENPP7P5 CTAGE7P MGAT3 MAP6 KLRC4 CDC45 TICRR SLC22A10 NTN3 GXYLT1P6 IMPA1P1 HERC2P10 ACAN APCDD1 EEF1E1P1 CAVIN1 RASSF4 TLN2 ADAMTS3 SPAG5 PYGB RPS3AP30
PAX6 SNTG1 GREB1L ALX1 DCBLD2 CSAG3 EVI5L TMEM169 ANKRD52 GOLGA8Q SERINC4 BCAR1 HES6 TNRC18P2 AMOTL2 PSMC1P5 ST8SIA2 DRD2 TUBB3 PHB1P1 CELF5 GPR45 PCDH10 HIP1 GALNT17
ID4 KRTAP5-1 NKX2-1 MLNR FBXO39 SPATA9 NR2F1 PRSS51 ATP5PBP5 CLRN1 PLXNA4 OSTCP1 SERP2 GRIA3 ENC1 LHX2 FZD7 GNG12 ENKUR HOXA3 ADAMTS7 NSMF CCNB1 PLAAT5 DNAAF19
PNMA2 SNRPFP2 LRRTM3 GPR50 ARMC3 IFIT1 AGAP1 BCO1 SLC45A1 INA SCRIB KDM4D CFAP58 COL6A1 ARHGEF17 RPL7P21 SORCS3 FREM2 NPY2R USP17L11 AFAP1L2 CTAG1A FZD3 LCN9 AMOT
SCAMP5 BRAFP1 MYT1 ADCY6 CFAP161 MTSS2 POTEF UNGP3 GRIA2 SLC9A2 ELAVL3 SLC25A18 GXYLT1P3 FIGN NIBAN2 CYP2G1P TSSK2 ARTN OOSP1P2 CSMD2 MARCHF10 TPPP CCDC85C CAV1 RASL12
RPS12P31 RAMP3 ALCAM SLCO1C1 SLITRK2 SGCD FABP5P3 ZSCAN23 PLPPR5 AKNAD1 COL2A1 AEBP1 HOXD9 CALD1 GOLGA6L17P TMEM31 ITGB4 TTBK1 CDC42EP4 ZPBP2 FIBIN JPH4 SERPINA5 ARC RTP5
SH3PXD2B HCN4 CUX2 PLXNB1 MAPK15 MCFD2P1 CTNNA3 KCNH8 KLRC2 KCNK9 TSNAX-DISC1 ZNF423 OSBPL5 DCAF12L1 NKX2-2 TECTA ACTG1P12 AHNAK2 CNIH2 EMX1 SPMAP2L SLC45A2 GPR173 WFDC6 GABRA3
E2F7 ZCCHC18 KRT18P4 RIMS4 PGBD4P3 CDSN SLIT2 CDH22 DMRTC1B CXCL11 MCRIP2P1 RIT2 IL1RAPL1 MDFI TMEM221 ALKAL2 NLRP2B MPRIPP1 RPS23P10 LNP1 SCN3A EIF4A2P2 CYP19A1 PARD3B SPARCL1
CTNNA1P1 SPEG TTC41P ATOH7 DIRAS1 MIR1915HG GPR162 ELN TRAM2 ZCCHC12 NKX6-2 CIAO2AP2 CEP55 LMO1 RPL12P10 SCRT2 SNX7 PRR18 DOK7 SLC26A10P RPRM GJA3 PSPC1P1 TMEM132E PID1
CCDC177 ADGRV1 CHST8 DPY19L2P5 MAML2 NPTX2 COL14A1 KCNA2 EPHA3 SH3RF3 IGLV5-52 PEG10 WDR86 GPR19 LRP1 LHFPL3 SH3GL2 ZNF648 NEK6 ZNF847P DPF3 ARMC12 GNAQP1 HOXB8 PTCH1
DNAI1 LAMC1 ZNF112 CFAP144 NNMT RAB11FIP1P1 RFPL4AL1 MYOF ZSWIM5P2 ASXL3 CNTN3 TBC1D28 SP5 PCDHA6 PCDHGC3 ST3GAL1P1 BMP8B FLRT1 GRID1 DIO3 FGF1 RDM1 SLC34A3 RHOJ PTPRD
HSD17B1P1 UBE2Q2P6 NLGN4X TH GNB3 PHLDA1 TCP11 KIF3C LYPD1 DRC1 ABHD14A-ACY1 MARCHF4 AQP5 RNASEH1P2 SEMA5A SEMA6D CNTNAP3P5 AKAP14 MAGEC1 AKR1C4 RPS3AP34 CICP24 ZPR1P1 FOXE1 IGSF3
CENPVL1 MAGED4 NUS1P2 ZNF436 GSC TMSB15A TMED10P2 CHRM4 ADAM9 OR13J1 OMP RPE65 DAB2IP PDGFC PCDHA3 FAM106C TMEM108 KLRC3 PHF24 VN2R19P NCAPG USP17L7 S100A3 MAGED4B IGBP1P4
PCDH1 LIMS2 ZNF106 GPR179 MPP2 MAMDC2 KISS1 TSPO2 SCD5 OCA2 NES CDH4 CFAP46 MYH15 ZDHHC22 USP17L6P CHAD DLL3 CCDC68 RAB40A POU3F3 CIMAP3 EXO1 GOLM1 VPS25P1
GABBR2 SH3BP4 CRHR1 SLAIN1 ARHGAP33 DNAH5 PTCHD3P2 SLC2A3P1 HSPA12A VN1R83P TANC1 CACNG6 TRPC5OS EFNA2 CYS1 MT-TP CTTNBP2 CLEC4F ZNF536 MYBL1 FRMD5 CENPF KLHDC8A CNTNAP3P2 IFIT1P1
GSX2 PODXL2 LOXL1 UBQLNL KCNIP3 SOX13 FREM1 HS6ST2 PRPH HMGB3P4 TTC36 HOXA2 ZSWIM5 PLEKHG1 HMMR SACK1D NECAB2 ADAMTS12 NTRK3 VANGL1 ALOX12P1 ZDHHC11B CX3CL1 SCAND3 PNCK
ACKR1 MTND5P1 INTS4P2 MAGEL2 LAMA5 BCHE PCDHB19P DLX1 TENM1 EDN2 OCRL SYNDIG1 ZNF488 SLC44A5 TAS2R10 VCX3B TRBV26OR9-2 RGMB EEF1DP2 YWHAZP5 GRPR PDLIM4 PRODH2 INHCAP CCL27
TCIM PTTG1P1 SPATA31C2 FHOD3 RIMBP3B SFRP4 HS3ST3A1 PALM2AKAP2 ACKR3 GPR135 CCN1 PPP1R14C CA10 RUMY2 OTUB2 RTL1 KCNH1 SMO TMEM178B MTND5P14 TEAD1 CDH11 CNTN2 OTX2 TSPAN12
KRT8P4 ADORA1 PRRT4 PWWP3B SNRPGP10 MMEL1 BMP5 FAM187A FAM199X WNK4 GYG2 CELSR3 NFATC4 SHISA7 KIRREL2 RCC2P6 SMIM18 FAM171A2 TBC1D3K KCNJ9 ELOA3BP TXNRD3 TNFRSF12A TIGD4 PCDHB3
CLDN24 HMGA1P8 ATCAY TBC1D3C GRIK4 EDNRB NRSN2 ITGB8 TMEM132B OR9A3P HPX HNRNPH1P1 RAB9B FBXO36P1 SLC6A2 CICP22 TRIM43B PRC1 FMO7P RGPD1 SNRPGP4 ACTL6B NCAPH MOXD1 TRH
TKTL1 COL7A1 FEZF1 MTCL3 LSAMP RPS6KA2 MFSD2A NEURL1B WWC1 ABCB11 PDGFB GPM6B NEUROD4 C2CD4D HMGN1P8 IGF2BP3 PLPPR4 BTG4 TBATA GLDC DNAH10 TNN ZIC1 ZNF402P ASB12
C2CD4C INHA SLCO6A1 GAL3ST3 SMARCA1 ANP32CP GOLGA2P3Y SDR9C7 CAP2 TSPAN11 FGF17 YY2 GPR158 SEZ6L EIF4BP2 HS6ST1 CHRNA9 PLPPR3 GEMIN8P4 FNDC1 C4B EFCC1 PPFIA2 IGFBP2 FGFR3
TM6SF2 MTND2P40 PCDH19 SAMD14 JTBP1 EBF4 MACROH2A2 ZNF205 ASPNAT H2AX COL9A3 PRUNE2 NLGN2 CICP16 OLIG1 MYBL2 IFFO2 EVC NRBP2 WLS ENPP7P4 GSTT2B ERBB4 NEFM GNRH2
TGFB1I1 NDUFA3P1 TRGV11 TMEM158 BEST3 TENM3 FADS2 PCDHGC5 PRB4 SLITRK3 MAP2K4P1 BCAN ARNT2 UBA52P8 CETN4P FOXO3B NUDT11 CTAGE10P NT5CP2 FXYD6 MTATP6P26 PRPS1P2 RPS17P13 MASP1 SOX8
NME5 C4A ISG15 NCAN ELOA2 PCDHGA4 HOXB2 DKK3 USP41P TMEM132D NTF3 S1PR3 SLC9C1 NMU FBLL1 ASCL1 SLC4A11 FAM181A GALNT5 OR7E7P NRARP PTGFRN SLITRK1 AKR7A2P1 SERTAD4BP
IQUB PALLD WWTR1 RANP4 SLC6A9 GPR32 DDR1 FER1L6 TAS2R3 SPATA31B1P ME1 NR2E1 ZNF853 BLOC1S5-TXNDC5 PTPRO ANAPC2 CTAGE16P SCD PRM3 CD70 RPL39P38 IFI44L POPDC3 SHROOM2 BAAT
ATE1OSP PCDHGB7 CHODL CDCA4P1 ALOX15P2 LRP1B IL21 MRC2 MTCL2 TTC9B NOTCH1 B4GALNT1 SDC2 KLHDC9 MAGEC3 BTBD17 PHEX NDUFB9P2 KLHL4 FBN3 GUCA1A CADM2 IRS1 SYS1-DBNDD2 FAM89A
TUBA1A CYP4F30P TMEM240 GOLGA2P10 HAS3 FOLR1 KCNJ4 PDCL3P5 ZIC4 TTYH2 SOX21 LRFN4 NCAM1 INSYN2B ADGRL3 CAMK2N2 ANKRD34B CCNA1 NCAM2 HEPN1 PRB2 DMRTC1 DCHS1 KLF2P1 NRG1
PLEKHA8 GPR151 DUSP5P1 TCF19 HOXB3 ATP2B2 GPC1 PALM3 FAM168A ENAH RPRML EXTL1 HCN2 OLFM5P ZBTB12 RPS12P28 TSSK4 THAP10 OLFM2 MAP3K19 ZBED6 PLK4 LRRC4 CEMIP PCDHA7
FAM90A17 FMNL2 DAB1 SOHLH2 CYCSP24 RHBDL3 TENT5B IGLON5 LEMD1 PTPN13 MARK1 RAB6C-AS1 MKI67 FZD2 TUBB2A PCDHB10 FZD6 DRD4 CTXN2 SEZ6 DPYSL4 DHH DDTP1 FOXJ1 HSFX1
SPATA25 CCDC184 FAM27E3 GPR156 LAGE3P1 ST8SIA5 RLBP1 B3GAT1 KIF26A SALL2 NYAP1 RPL31P52 ZNF214 NETO2 NDRG4 ADAMTS16 RAB33A TDH PREX1 SLC5A9 CTXND1 TAL2 SLC6A1 RNASEH1P1 FIGNL2
PRDX3P4 QRFP MEIS3 ANKRD20A2P DLX2 HASPIN LHFPL6 TFAP2C TRIM67 ELFN1 ADGRB1 DDI2 KIAA0408 DEPDC1B GLYATL1P2 GALNT2 PCDHA13 C9 CHST7 CHRNA4 CDHR1 TAS1R3 ISCA2P1 MFAP5 CDC25A
STK32A LMOD1 PCDH20 IGFBP1 CAPSL RPL23AP14 COL18A1 CHRNA1 COL22A1 ABCC6P2 NT5E CACNG4 GAD1 PRTG THBS3 CXCL12 ZDHHC9 PCDHB2 KCNIP2 CPNE4 SEC14L2 SHISAL1 SIX5 NKAIN4 FTCD
SV2A CDKN2A SEPTIN8 CNTNAP1 TFAP2B SNAI1P1 PLD5 CCDC160 CORO2B PCDHAC2 COL5A2 ANKRD63 QKI CDCA8 POM121L1P SLC1A3 JPH3 MYRF CRMP1 OTOL1 SPATA6 REP15 COL6A2 TCAF1P1 C1orf94
SACK1B NPAS4 GSTT2 JPH2 PLP1 KIF11 CNTFR ASS1P12 PCBP4 TMEM132A KCNK12 RIBC1 COL4A5 LEFTY2 C11orf16 MUC20P1 ZCCHC24 SLC18A1 GASK1A CAPN5 SYDE1 FNDC4 PPAN-P2RY11 HSPB8 FRMPD3
PRIMA1 EEF1A2 METRN MEGF10 TMEM35A CTAGE3P PCDHGB2 KLRF2 SCN4B HOXB5 COLGALT2 FOXO6 ZNF608 TEKT5 ACOT6 SNCAIP WNT7B B4GALNT3 CHN1 DUTP6 TEAD2 CLXN SYNPR KCND2 DPYSL5
MAEL FOXD4L1 LIPI SFTA3 MMP7 OPCML VDAC1P6 SUCLA2P3 NEXMIF CHRM1 INCENP GPC2 GLRB PFN1P8 MXRA5Y OR9A4 SOX9 PBK CDH10 RBMXL2 RHCG GUCA1B USP17L2 CT45A11P SALL3
UBE3AP2 PDP1 KY EFNB3 VGLL2 NSG2 ANLN CYP3A7-CYP3A51P PI15 SEMA3A LLGL1 MIX23P3 GPR139 TMEM47 CCDC78 MTND5P9 IRX5 RPL39P34 DEUP1 POU3F1 DPP10 SHB F2R RPL12P7 CGB7
ADGRA1 NAT16 TAGLN3 VAX1 SLC4A3 SPATA31A6 EPB41L2 PDZRN3 ADRA1D FAM90A1 CDK1 FBLN1 CAMSAP2 FAM197Y7 HOXB4 ARL9 CBX3P9 DUSP15 EFNA3 EML1 KHDRBS3 NOL4 AFF2 EFL1P1 PTPRZ1
ARHGEF4 FTLP12 LPL STUM MYH8 GRID2 MTCYBP21 VEZF1P1 PIGR SBK3 PCSK4 SSXP10 SLC18A3 B4GALNT4 RNF180 CLEC19A GJA1 PIMREG DLG4 GAL3ST1 MVB12B ATP6V1G2 COL26A1 TEX14BP SOBP
FGFBP3 FAM13C INMT-MINDY4 PLEKHA4 CERS1 NKX2-8 CSPG4 PROB1 OR7E14P AGRN GXYLT1P5 GRID2IP NEFL LRIG1 CNGA4 SNRPGP15 KCNT2 KRT18P48 ASIC4 EPB41L4B ASPM ACTG1 PHB1P5 KCNIP1 PRR36
TACR1 CITED1 COL24A1 TPM3P6 VGF COL11A1 SPATA45 RASGEF1C CDKN2C BAGE2 IGSF9B REEP2 FEZF2 SCRG1 PLAT TTLL2 GLUD2 SPATA31E1 DIPK1C RYKP1 CCND1 LMNB2 AADAT L1CAM DHFRP1
GPRC5B PHKA1P1 GPSM1 SPEF1 WSCD1 BRSK1 PCDHB9 SORCS2 PCDHGB6 UBE2FP3 AJUBA MGARP TSPAN9 PAGE2B ANTXR1 KIF14 UBTD2 KCNN3 PCDHB17P LRGUK ERICH6B GFAP DEPDC1 STC1 ILDR2
MYBPHL NDST4 SYCE3 GPR161 MMP15 GNAO1 ZNF287 ZNF311 MAMLD1 PDE1C HEY1 CASKIN1 NLGN1 PHYHIP BUB1B-PAK6 MEST TAFA5 KCND3 GPC4 PURG IFT140 ALG1L12P LDLRAD3 P3H3 HMX1
CCDC178 OR13C5 LRRC14B MYH10 RAB39B AQP4 SEMA5B TRAF4 REEP1 KLHL13 CLEC18B IGF2 NOTCH3 DCX WNT1 DPYSL3 CTRB2 TSSK5P RPL12P44 POU3F4 RNGTTP1 CLCNKB CNN3 SLC38A8 F2
SMKR1 ZDHHC11 SCX ITGAV ITM2BP1 RGS20 VSTM2L ENTREP2 MAP1A PCDHGB1 COX6B1P5 TKTL2 MNX1 EFS DNAI3 EDN1 RNF2P1 VN1R51P NCKAP5 GARIN1A CICP26 AXDND1 SOX1 COL4A1 SLC9A3P3
CSPG4P11 RAB41 HOXA4 LRRC71 EFNB2 NTSR1 NEUROG1 AFAP1 FIBCD1 HSD3BP5 MAGEB2 DHCR24 DLGAP2 LRIT2 THSD7A IP6K3 FLNC BRCC3P1 FAM131B LRRC66 CYP2AB1P EMP1 NHLH1 INO80B-WBP1 TMEM200C
ZNF491 PLPP4 SLC16A14 VN1R81P H3P12 BNIP3P24 TNRC18P3 NAV2 CSAG1 POGLUT2 MANSC4 DDX12P MMP17 MEGF8 HECTD2 PCDHGB4 CEND1 MYH13 SLC35E1P1 NOVA1 COX5BP6 APLP1 LIMCH1 DIP2C KCNS3
RIMS3 SLC10A4 CRACD HOXA7 TEX38 ARHGAP42 COL5A1 PAX9 TENM2 RPL29P3 IGSF5 PCDHGB3 PLEKHB1 TEAD3

Set: OLIGODENDROCYTE
